# nucleoside diphosphate metabolic process

Organism: Mus musculus
Source: Gene Ontology annotations
Aspect: biological process
Evidence codes: IEA electronic annotation; ISO sequence orthology; ISS sequence or structural similarity

The chemical reactions and pathways involving a nucleoside diphosphate, a compound consisting of a nucleobase linked to a deoxyribose or ribose sugar esterified with diphosphate on the sugar.

Genes annotated directly (1):
- Nme1 (NME/NM23 nucleoside diphosphate kinase 1): involved in, ISS; IEA; ISO

Further genes annotated to more specific terms (91):
- Entpd8 (ectonucleoside triphosphate diphosphohydrolase 8)
- Pfkfb1 (6-phosphofructo-2-kinase/fructose-2,6-biphosphatase 1)
- Umps (uridine monophosphate synthetase)
- Aldoc (aldolase C, fructose-bisphosphate)
- Dtymk (deoxythymidylate kinase)
- Aldob (aldolase B, fructose-bisphosphate)
- Hk3 (hexokinase 3)
- Eno1 (enolase 1, alpha non-neuron)
- Entpd6 (ectonucleoside triphosphate diphosphohydrolase 6)
- Rasl2-9 (RAS-like, family 2, locus 9)
- Adpgk (ADP-dependent glucokinase)
- Foxk2 (forkhead box K2)
- Gapdh (glyceraldehyde-3-phosphate dehydrogenase)
- Entpd3 (ectonucleoside triphosphate diphosphohydrolase 3)
- Hspa12a (heat shock protein family A (Hsp70) member 12A)
- Col6a1 (collagen, type VI, alpha 1)
- Pgk1 (phosphoglycerate kinase 1)
- Hkdc1 (hexokinase domain containing 1)
- Ucp2 (uncoupling protein 2 (mitochondrial, proton carrier))
- Mfsd8 (major facilitator superfamily domain containing 8)
- Sirt6 (sirtuin 6)
- Rrm1 (ribonucleotide reductase M1)
- Pfkfb3 (6-phosphofructo-2-kinase/fructose-2,6-biphosphatase 3)
- Gpr87 (G protein-coupled receptor 87)
- Entpd5 (ectonucleoside triphosphate diphosphohydrolase 5)
- Aldoart2 (aldolase 1 A, retrogene 2)
- Entpd4 (ectonucleoside triphosphate diphosphohydrolase 4)
- Entpd7 (ectonucleoside triphosphate diphosphohydrolase 7)
- Guk1 (guanylate kinase 1)
- Pgam1 (phosphoglycerate mutase 1)
- Entpd2 (ectonucleoside triphosphate diphosphohydrolase 2)
- Gapdhrt2 (glyceraldehyde-3-phosphate dehydrogenase, retrotransposed 2)
- Dhodh (dihydroorotate dehydrogenase)
- Pfkm (phosphofructokinase, muscle)
- Pgk2 (phosphoglycerate kinase 2)
- Pfkl (phosphofructokinase, liver, B-type)
- Galk1 (galactokinase 1)
- Bad (BCL2-associated agonist of cell death)
- Pfkfb2 (6-phosphofructo-2-kinase/fructose-2,6-biphosphatase 2)
- Entpd1 (ectonucleoside triphosphate diphosphohydrolase 1)
- Eno4 (enolase 4)
- Ak3 (adenylate kinase 3)
- Gpi1 (glucose-6-phosphate isomerase 1)
- Pals2 (protein associated with LIN7 2, MAGUK family member)
- Gapdhs (glyceraldehyde-3-phosphate dehydrogenase, spermatogenic)
- Enpp1 (ectonucleotide pyrophosphatase/phosphodiesterase 1)
- Cmpk1 (cytidine/uridine monophosphate kinase 1)
- Xpo4 (exportin 4)
- Mttp (microsomal triglyceride transfer protein)
- Ak9 (adenylate kinase 9)
- Hk2 (hexokinase 2)
- Khk (ketohexokinase)
- Ampd3 (adenosine monophosphate deaminase 3)
- Ep300 (E1A binding protein p300)
- Fabp1 (fatty acid binding protein 1, liver)
- Lipa (lipase A, lysosomal acid type)
- Ak4 (adenylate kinase 4)
- Nudt9 (nudix hydrolase 9)
- Cmpk2 (cytidine/uridine monophosphate kinase 2)
- Hk1 (hexokinase 1)
- Pgam2 (phosphoglycerate mutase 2)
- Aldoa (aldolase A, fructose-bisphosphate)
- Cad (carbamoyl-phosphate synthetase 2, aspartate transcarbamylase, and dihydroorotase)
- Nudt5 (nudix hydrolase 5)
- Nudt18 (nudix hydrolase 18)
- Fkrp (fukutin related protein)
- Ran (RAN, member RAS oncogene family)
- Pkm (pyruvate kinase, muscle)
- Galt (galactose-1-phosphate uridyl transferase)
- Pklr (pyruvate kinase liver and red blood cell)
- Gale (galactose-4-epimerase, UDP)
- Tkfc (triokinase, FMN cyclase)
- Ak1 (adenylate kinase 1)
- Ak2 (adenylate kinase 2)
- Pals1 (protein associated with LIN7 1, MAGUK family member)
- Bcl2l13 (BCL2 like 13)
- Nt5e (5' nucleotidase, ecto)
- Pfkp (phosphofructokinase, platelet)
- Cant1 (calcium activated nucleotidase 1)
- Tpi1 (triosephosphate isomerase 1)
- Eno2 (enolase 2, gamma neuronal)
- Gapdhrt (glyceraldehyde-3-phosphate dehydrogenase, retrotransposed)
- Foxk1 (forkhead box K1)
- Eno3 (enolase 3, beta muscle)
- Rrm2b (ribonucleotide reductase M2 B (TP53 inducible))
- Gck (glucokinase)
- Pfkfb4 (6-phosphofructo-2-kinase/fructose-2,6-biphosphatase 4)
- Mpi (mannose phosphate isomerase)
- Yap1 (yes-associated protein 1)
- Bpgm (2,3-bisphosphoglycerate mutase)
- Rrm2 (ribonucleotide reductase M2)

Identifier: GO:0009132
Synonyms: nucleoside diphosphate metabolism
Parent terms: is a nucleoside phosphate metabolic process
Child terms with annotated genes: nucleoside diphosphate biosynthetic process (13); nucleoside diphosphate catabolic process (73); purine nucleoside diphosphate metabolic process (74); pyrimidine nucleoside diphosphate metabolic process (11); ribonucleoside diphosphate metabolic process (89)
